Phenotype: testis pigment cell
Species: Drosophila melanogaster
Database: FlyBase phenotype annotations (phenotypic class, or the anatomical structure affected)
Description: Flat, polygonal, pigmented epithelial cell which is part of the outer layer of the testis sheath.
Identifier: FBbt:00004956
Parent terms: is a testis sheath epithelial cell

Genes whose perturbation gives this phenotype (2):
- w (white): w<1> PMID:16453549; w<e59>; w<BgB-Λ-17> PMID:1375573; 8 more
- Wnt2 (Wnt oncogene analog 2): Wnt2<L> PMID:9553045; Wnt2<O> PMID:9553045; Wnt2<K> PMID:9553045; 9 more
